Organism: Mus musculus
Source: MSigDB 2026.2.Mm, GO biological process

Members (18):
- Ccdc115
- Tmem242 (transmembrane protein 242)
- Tm9sf4 (transmembrane 9 superfamily member 4)
- Pip4p1 (phosphatidylinositol-4,5-bisphosphate 4-phosphatase 1)
- Aldob (aldolase B, fructose-bisphosphate)
- Tmem70 (transmembrane protein 70)
- Dmxl1 (Dmx-like 1)
- Atpaf2 (ATP synthase mitochondrial F1 complex assembly factor 2)
- Vma21 (VMA21 vacuolar H+-ATPase homolog (S. cerevisiae))
- Atp23 (ATP23 metallopeptidase and ATP synthase assembly factor homolog)
- Dmxl2 (Dmx-like 2)
- Tmem199
- Atp6v1b1 (ATPase, H+ transporting, lysosomal V1 subunit B1)
- Atp5f1d (ATP synthase F1 subunit delta)
- Fmc1 (formation of mitochondrial complex V assembly factor 1)
- Tmem9 (transmembrane protein 9)
- Atpaf1 (ATP synthase mitochondrial F1 complex assembly factor 1)
- Oxa1l (oxidase assembly 1-like)

Gene list: GOBP_PROTON_TRANSPORTING_TWO_SECTOR_ATPASE_COMPLEX_ASSEMBLY
proton-transporting two-sector ATPase complex assembly
Exact source: GO:0070071
